PFOCR Pathways 2023
Organism: Homo sapiens
Source: Enrichr
Each entry lists genes read from a pathway figure of a published paper.

## PMC3668775 F9
Genes: STAT2, IRF9, ISG15, IRF7, TYK2

## PMC3668831 F1
Genes: SMAD5, SMAD4, STAT3, SMAD1, HFE, BMP6, JAK2

## PMC3669032 F6
Genes: MAPKAPK2, STAT3, TNF, TRAF2, A2M

## PMC3669661 F1
Genes: RHEB, PTEN, IGF1, TSC2, TSC1, PDK1, PLD1, MTOR

## PMC3669920 F1
Genes: EGF, ERBB4, NRG1, NRG3, BACE1

## PMC3193406 F2
Genes: CUL1, REL, RBX1-PS, RHD, RBX1, SKP1

## PMC3670113 F1
Genes: INPP4B, GSK3B, ID2, PI3, USP1, PTEN

## PMC3670237 F2
Genes: JUND, SRC, STAT3, LIFR, JAK1, JAK2

## PMC3670239 F1
Genes: SOCS3, SOCS1, STAT1, STAT3, CD14, TYK2, JAK1

## PMC3670280 F3
Genes: MYD88, IRF1, IRF3, IRF8, TYK2, JAK1, TLR4

## PMC3670289 F3
Genes: GSK3B, NOS3, PDPK1, STAT3, GAB1, JAK1, HK2

## PMC3670291 F2
Genes: SRC, STAT3, GRB2, JAK1, JAK2

## PMC3671250 F7
Genes: LATS2, LATS1, NF2, AMOT, LAT

## PMC3671299 F2
Genes: ACHE, SREBF2, LRP1, MYOCD, SRF, BACE1

## PMC3672007 F2
Genes: JUN, BAD, STAT3, IGFBP3, IGF1, IGFBP7, GRB10, IGF1R

## PMC3672537 F2
Genes: IRS1, LBP, TNF, CD14, TLR4

## PMC3672663 F1
Genes: BOC, SMO, GAS1, HHIP, SUFU, GLI1

## PMC3673040 F1
Genes: POMC, PCSK1, BDNF, NPY, MC4R, AGRP

## PMC3673972 F10
Genes: MYD88, GSK3B, TBK1, TRAF6, TIRAP, PTEN, CD14, TLR4

## PMC7762580 F1
Genes: PIGQ, AKR1B1, SORD, ALDOC, KHK, ALDOB, ALDOA, GPI

## PMC3674720 F1
Genes: IRS1, IRS2, BAD, CRK, FYN, TRIB3, MTOR

## PMC2752373 F1
Genes: CYP2C9, CYP2B6, CYP2D6, CYP3A4, CYP2C19

## PMC3675657 F7
Genes: CUL1, CDC14A, CDK1, RBX1-PS, FBXL5, RBX1, SKP1

## PMC3881602 F1
Genes: CTLA4, RICTOR, GATA3, CD36, MTOR, FOXP3, ICOS

## PMC3675946 F6
Genes: ROM1, PGK1, GSC2, LRG1, MID2

## PMC3759367 F11
Genes: KRT1, NOTCH1, EGF, SMAD4, DUSP2, SMAD1, KRT10, FOXN1

## PMC3676658 F3
Genes: SMAD3, SMAD2, TGFB3, TGFB2, SMAD4, SMAD7

## PMC3199787 F4
Genes: UNK, JUN, LBP, TRAF2, A2M, JAK2

## PMC3677135 F7
Genes: RYK, GSK3B, APC, LRP6, LRP5, PTK7

## PMC3677579 F2
Genes: TLR2, TLR1, UNC93B1, TLR9, IRF7, TLR7, TLR4, TLR3

## PMC4617705 F4
Genes: ACD, TRA, GRP, PTN, ACACA, APOB

## PMC5541270 F8
Genes: PARP1, TRAF6, TRADD, MUC13, ATM

## PMC3677900 F5
Genes: EGF, STAT3, HGF, TYR, EGFR

## PMC3678415 F1
Genes: ABCG8, PLTP, CETP, TG, ABCA1, LCAT, ABCG5, LDLR

## PMC3678537 F2
Genes: RHOA, GSK3B, APC, CAT, RAC1

## PMC4621004 F1
Genes: EGR1, SRC, SRF, RAC1, HMGB1, LPA, CDC42

## PMC2780914 F3
Genes: ROCK1, CAD, GAS2, TNF, NAIP, NAIP2

## PMC3679383 S1
Genes: PSD, PC, MAG, LPA, PEMT

## PMC3679459 F1
Genes: DIABLO, BCL2, BAX, FADD, BID

## PMC3679471 AF6
Genes: TLR2, CCR2, CCL12, IFNG, CCL2, TLR4, JAK2

